Organism: Homo sapiens
Source: miEAA, GO Annotations indirect mature

microRNAs (691):
hsa-let-7a-5p, hsa-let-7b-5p, hsa-let-7c-5p, hsa-let-7d-5p, hsa-let-7e-5p, hsa-let-7f-5p, hsa-let-7g-5p, hsa-let-7i-5p, hsa-miR-1-3p, hsa-miR-103a-3p, hsa-miR-103b, hsa-miR-106a-3p, hsa-miR-106a-5p, hsa-miR-106b-3p, hsa-miR-106b-5p, hsa-miR-107, hsa-miR-10b-5p, hsa-miR-1178-3p, hsa-miR-1178-5p, hsa-miR-1179, hsa-miR-1180-3p, hsa-miR-1180-5p, hsa-miR-1182, hsa-miR-1184, hsa-miR-1185-5p,
hsa-miR-1205, hsa-miR-1206, hsa-miR-1207-5p, hsa-miR-122-5p, hsa-miR-1224-3p, hsa-miR-1224-5p, hsa-miR-1226-5p, hsa-miR-1227-3p, hsa-miR-1228-5p, hsa-miR-1229-5p, hsa-miR-1233-5p, hsa-miR-1236-3p, hsa-miR-1237-5p, hsa-miR-1238-5p, hsa-miR-124-3p, hsa-miR-124-5p, hsa-miR-1250-3p, hsa-miR-1253, hsa-miR-125b-2-3p, hsa-miR-126-5p, hsa-miR-1260a, hsa-miR-1260b, hsa-miR-1262, hsa-miR-127-5p, hsa-miR-1273h-3p,
hsa-miR-1275, hsa-miR-128-3p, hsa-miR-1289, hsa-miR-129-1-3p, hsa-miR-129-2-3p, hsa-miR-129-5p, hsa-miR-1293, hsa-miR-1294, hsa-miR-1296-5p, hsa-miR-1299, hsa-miR-1301-3p, hsa-miR-1304-5p, hsa-miR-130a-3p, hsa-miR-130b-3p, hsa-miR-130b-5p, hsa-miR-134-5p, hsa-miR-1343-3p, hsa-miR-1343-5p, hsa-miR-139-5p, hsa-miR-142-3p, hsa-miR-1468-3p, hsa-miR-146a-3p, hsa-miR-148a-3p, hsa-miR-148b-3p, hsa-miR-149-5p,
hsa-miR-150-5p, hsa-miR-151a-5p, hsa-miR-152-3p, hsa-miR-153-3p, hsa-miR-155-5p, hsa-miR-15a-5p, hsa-miR-15b-5p, hsa-miR-16-1-3p, hsa-miR-16-5p, hsa-miR-17-3p, hsa-miR-17-5p, hsa-miR-183-3p, hsa-miR-183-5p, hsa-miR-185-3p, hsa-miR-185-5p, hsa-miR-186-5p, hsa-miR-188-3p, hsa-miR-18a-3p, hsa-miR-18a-5p, hsa-miR-1913, hsa-miR-1914-3p, hsa-miR-1915-3p, hsa-miR-192-5p, hsa-miR-193a-3p, hsa-miR-193b-3p,
hsa-miR-195-5p, hsa-miR-196a-5p, hsa-miR-197-3p, hsa-miR-197-5p, hsa-miR-199a-3p, hsa-miR-199b-3p, hsa-miR-19a-3p, hsa-miR-19a-5p, hsa-miR-19b-1-5p, hsa-miR-19b-2-5p, hsa-miR-19b-3p, hsa-miR-202-3p, hsa-miR-204-3p, hsa-miR-204-5p, hsa-miR-2052, hsa-miR-2054, hsa-miR-20a-5p, hsa-miR-20b-3p, hsa-miR-20b-5p, hsa-miR-21-5p, hsa-miR-211-5p, hsa-miR-2110, hsa-miR-2114-5p, hsa-miR-214-3p, hsa-miR-215-5p,
hsa-miR-216b-3p, hsa-miR-216b-5p, hsa-miR-218-5p, hsa-miR-221-5p, hsa-miR-222-3p, hsa-miR-224-5p, hsa-miR-2276-3p, hsa-miR-2276-5p, hsa-miR-2278, hsa-miR-23a-3p, hsa-miR-24-3p, hsa-miR-2467-3p, hsa-miR-25-3p, hsa-miR-25-5p, hsa-miR-2682-3p, hsa-miR-26a-1-3p, hsa-miR-26a-2-3p, hsa-miR-26b-5p, hsa-miR-27a-3p, hsa-miR-27b-3p, hsa-miR-296-5p, hsa-miR-299-3p, hsa-miR-29a-5p, hsa-miR-29b-3p, hsa-miR-301a-3p,
hsa-miR-301a-5p, hsa-miR-301b-3p, hsa-miR-301b-5p, hsa-miR-302a-3p, hsa-miR-302a-5p, hsa-miR-302b-3p, hsa-miR-302c-3p, hsa-miR-302c-5p, hsa-miR-302d-3p, hsa-miR-302e, hsa-miR-302f, hsa-miR-3065-3p, hsa-miR-30a-3p, hsa-miR-30a-5p, hsa-miR-30b-5p, hsa-miR-30c-1-3p, hsa-miR-30c-2-3p, hsa-miR-30c-5p, hsa-miR-30d-3p, hsa-miR-30d-5p, hsa-miR-30e-3p, hsa-miR-30e-5p, hsa-miR-31-5p, hsa-miR-3115, hsa-miR-3118,
hsa-miR-3121-5p, hsa-miR-3124-3p, hsa-miR-3127-5p, hsa-miR-3128, hsa-miR-3129-5p, hsa-miR-3132, hsa-miR-3136-5p, hsa-miR-3141, hsa-miR-3143, hsa-miR-3150a-3p, hsa-miR-3151-5p, hsa-miR-3153, hsa-miR-3154, hsa-miR-3155a, hsa-miR-3155b, hsa-miR-3156-3p, hsa-miR-3158-5p, hsa-miR-3166, hsa-miR-3171, hsa-miR-3175, hsa-miR-3183, hsa-miR-3184-5p, hsa-miR-3189-5p, hsa-miR-3193, hsa-miR-32-5p,
hsa-miR-320a-3p, hsa-miR-320b, hsa-miR-323a-3p, hsa-miR-324-3p, hsa-miR-330-3p, hsa-miR-335-5p, hsa-miR-339-5p, hsa-miR-33a-5p, hsa-miR-340-5p, hsa-miR-342-3p, hsa-miR-342-5p, hsa-miR-345-5p, hsa-miR-346, hsa-miR-34a-5p, hsa-miR-34c-5p, hsa-miR-3605-5p, hsa-miR-361-5p, hsa-miR-3613-3p, hsa-miR-3616-3p, hsa-miR-3616-5p, hsa-miR-3619-5p, hsa-miR-363-5p, hsa-miR-3660, hsa-miR-3663-5p, hsa-miR-3666,
hsa-miR-3672, hsa-miR-3678-3p, hsa-miR-3679-5p, hsa-miR-3681-5p, hsa-miR-3689d, hsa-miR-370-5p, hsa-miR-371a-5p, hsa-miR-371b-5p, hsa-miR-372-3p, hsa-miR-372-5p, hsa-miR-373-3p, hsa-miR-373-5p, hsa-miR-374a-5p, hsa-miR-374b-3p, hsa-miR-376a-2-5p, hsa-miR-376a-3p, hsa-miR-376b-3p, hsa-miR-383-3p, hsa-miR-3908, hsa-miR-3909, hsa-miR-3910, hsa-miR-3913-3p, hsa-miR-3914, hsa-miR-3915, hsa-miR-3918,
hsa-miR-3921, hsa-miR-3926, hsa-miR-3927-3p, hsa-miR-3928-5p, hsa-miR-3934-3p, hsa-miR-3934-5p, hsa-miR-3937, hsa-miR-3940-5p, hsa-miR-3942-3p, hsa-miR-412-3p, hsa-miR-421, hsa-miR-423-5p, hsa-miR-424-5p, hsa-miR-4252, hsa-miR-4256, hsa-miR-4259, hsa-miR-4263, hsa-miR-4267, hsa-miR-4268, hsa-miR-4276, hsa-miR-4284, hsa-miR-4295, hsa-miR-4300, hsa-miR-4302, hsa-miR-4306,
hsa-miR-4310, hsa-miR-4311, hsa-miR-4316, hsa-miR-4328, hsa-miR-4422, hsa-miR-4423-5p, hsa-miR-4426, hsa-miR-4427, hsa-miR-4433b-3p, hsa-miR-4436b-3p, hsa-miR-4437, hsa-miR-4438, hsa-miR-4439, hsa-miR-4440, hsa-miR-4446-5p, hsa-miR-4447, hsa-miR-4452, hsa-miR-4455, hsa-miR-4458, hsa-miR-4472, hsa-miR-4477a, hsa-miR-4477b, hsa-miR-4480, hsa-miR-4481, hsa-miR-4483,
hsa-miR-4485-5p, hsa-miR-4488, hsa-miR-449a, hsa-miR-449b-3p, hsa-miR-449b-5p, hsa-miR-4500, hsa-miR-4507, hsa-miR-450a-1-3p, hsa-miR-450a-2-3p, hsa-miR-450b-5p, hsa-miR-4513, hsa-miR-4524a-3p, hsa-miR-4524a-5p, hsa-miR-4524b-3p, hsa-miR-4524b-5p, hsa-miR-4525, hsa-miR-4526, hsa-miR-4527, hsa-miR-454-3p, hsa-miR-4632-3p, hsa-miR-4632-5p, hsa-miR-4635, hsa-miR-4639-3p, hsa-miR-4644, hsa-miR-4646-5p,
hsa-miR-4647, hsa-miR-4650-5p, hsa-miR-4651, hsa-miR-4652-5p, hsa-miR-4653-5p, hsa-miR-4660, hsa-miR-4662a-5p, hsa-miR-4662b, hsa-miR-4663, hsa-miR-4664-5p, hsa-miR-4665-5p, hsa-miR-4668-3p, hsa-miR-4668-5p, hsa-miR-4670-3p, hsa-miR-4674, hsa-miR-4675, hsa-miR-4677-3p, hsa-miR-4680-3p, hsa-miR-4681, hsa-miR-4685-5p, hsa-miR-4688, hsa-miR-4689, hsa-miR-4691-5p, hsa-miR-4697-5p, hsa-miR-4698,
hsa-miR-4699-3p, hsa-miR-4701-3p, hsa-miR-4701-5p, hsa-miR-4704-3p, hsa-miR-4706, hsa-miR-4709-5p, hsa-miR-4711-5p, hsa-miR-4716-3p, hsa-miR-4721, hsa-miR-4722-3p, hsa-miR-4722-5p, hsa-miR-4723-3p, hsa-miR-4723-5p, hsa-miR-4726-3p, hsa-miR-4731-5p, hsa-miR-4735-5p, hsa-miR-4741, hsa-miR-4743-5p, hsa-miR-4745-5p, hsa-miR-4747-5p, hsa-miR-4749-3p, hsa-miR-4749-5p, hsa-miR-4753-3p, hsa-miR-4755-5p, hsa-miR-4756-3p,
hsa-miR-4757-5p, hsa-miR-4758-3p, hsa-miR-4758-5p, hsa-miR-4763-3p, hsa-miR-4764-5p, hsa-miR-4768-5p, hsa-miR-4771, hsa-miR-4772-3p, hsa-miR-4778-3p, hsa-miR-4778-5p, hsa-miR-4781-3p, hsa-miR-4781-5p, hsa-miR-4795-3p, hsa-miR-4795-5p, hsa-miR-4796-3p, hsa-miR-484, hsa-miR-486-3p, hsa-miR-488-3p, hsa-miR-489-3p, hsa-miR-491-5p, hsa-miR-497-5p, hsa-miR-5003-3p, hsa-miR-5006-3p, hsa-miR-501-5p, hsa-miR-5010-5p,
hsa-miR-503-5p, hsa-miR-5047, hsa-miR-505-3p, hsa-miR-5089-5p, hsa-miR-509-3p, hsa-miR-5094, hsa-miR-512-3p, hsa-miR-513a-5p, hsa-miR-513b-3p, hsa-miR-514a-3p, hsa-miR-514b-3p, hsa-miR-5187-3p, hsa-miR-5189-3p, hsa-miR-518a-5p, hsa-miR-5190, hsa-miR-5194, hsa-miR-5195-5p, hsa-miR-5196-5p, hsa-miR-5197-3p, hsa-miR-519a-3p, hsa-miR-519b-3p, hsa-miR-519c-3p, hsa-miR-519d-3p, hsa-miR-520a-3p, hsa-miR-520b-3p,
hsa-miR-520c-3p, hsa-miR-520d-3p, hsa-miR-520e-3p, hsa-miR-520f-3p, hsa-miR-520g-3p, hsa-miR-520h, hsa-miR-526b-3p, hsa-miR-526b-5p, hsa-miR-527, hsa-miR-541-3p, hsa-miR-541-5p, hsa-miR-545-3p, hsa-miR-548ac, hsa-miR-548ae-3p, hsa-miR-548ah-3p, hsa-miR-548aj-3p, hsa-miR-548aj-5p, hsa-miR-548am-3p, hsa-miR-548aq-3p, hsa-miR-548at-5p, hsa-miR-548au-3p, hsa-miR-548av-3p, hsa-miR-548aw, hsa-miR-548az-5p, hsa-miR-548bb-3p,
hsa-miR-548c-3p, hsa-miR-548d-3p, hsa-miR-548f-5p, hsa-miR-548g-3p, hsa-miR-548g-5p, hsa-miR-548h-3p, hsa-miR-548j-3p, hsa-miR-548p, hsa-miR-548t-5p, hsa-miR-548x-3p, hsa-miR-548x-5p, hsa-miR-548z, hsa-miR-552-3p, hsa-miR-5583-3p, hsa-miR-5585-3p, hsa-miR-5588-3p, hsa-miR-5589-5p, hsa-miR-5591-5p, hsa-miR-5681a, hsa-miR-5683, hsa-miR-5692a, hsa-miR-5698, hsa-miR-5699-5p, hsa-miR-570-3p, hsa-miR-571,
hsa-miR-573, hsa-miR-576-5p, hsa-miR-580-3p, hsa-miR-583, hsa-miR-588, hsa-miR-589-3p, hsa-miR-590-5p, hsa-miR-603, hsa-miR-605-3p, hsa-miR-606, hsa-miR-607, hsa-miR-6077, hsa-miR-608, hsa-miR-6081, hsa-miR-6085, hsa-miR-6089, hsa-miR-6090, hsa-miR-610, hsa-miR-6128, hsa-miR-6131, hsa-miR-6134, hsa-miR-615-3p, hsa-miR-616-3p, hsa-miR-616-5p, hsa-miR-6165,
hsa-miR-617, hsa-miR-619-5p, hsa-miR-623, hsa-miR-624-3p, hsa-miR-625-5p, hsa-miR-636, hsa-miR-642a-5p, hsa-miR-646, hsa-miR-6501-3p, hsa-miR-6501-5p, hsa-miR-6503-5p, hsa-miR-6504-3p, hsa-miR-6505-3p, hsa-miR-6506-5p, hsa-miR-6509-5p, hsa-miR-651-5p, hsa-miR-6511a-3p, hsa-miR-6511b-3p, hsa-miR-6515-3p, hsa-miR-652-3p, hsa-miR-654-5p, hsa-miR-671-5p, hsa-miR-6716-5p, hsa-miR-6719-3p, hsa-miR-6720-3p,
hsa-miR-6721-5p, hsa-miR-6726-5p, hsa-miR-6727-3p, hsa-miR-6730-3p, hsa-miR-6731-5p, hsa-miR-6733-3p, hsa-miR-6733-5p, hsa-miR-6734-5p, hsa-miR-6735-5p, hsa-miR-6736-3p, hsa-miR-6736-5p, hsa-miR-6737-5p, hsa-miR-6738-5p, hsa-miR-6739-5p, hsa-miR-6742-3p, hsa-miR-6742-5p, hsa-miR-6743-3p, hsa-miR-6743-5p, hsa-miR-6744-3p, hsa-miR-6745, hsa-miR-6746-3p, hsa-miR-6746-5p, hsa-miR-6747-5p, hsa-miR-6748-5p, hsa-miR-6751-5p,
hsa-miR-6752-3p, hsa-miR-6752-5p, hsa-miR-6753-3p, hsa-miR-6756-5p, hsa-miR-6759-3p, hsa-miR-6759-5p, hsa-miR-676-5p, hsa-miR-6763-5p, hsa-miR-6764-5p, hsa-miR-6766-5p, hsa-miR-6769a-5p, hsa-miR-6769b-3p, hsa-miR-6769b-5p, hsa-miR-6770-5p, hsa-miR-6771-5p, hsa-miR-6777-5p, hsa-miR-6778-3p, hsa-miR-6778-5p, hsa-miR-6780a-3p, hsa-miR-6781-3p, hsa-miR-6782-3p, hsa-miR-6783-3p, hsa-miR-6788-5p, hsa-miR-6789-5p, hsa-miR-6792-3p,
hsa-miR-6792-5p, hsa-miR-6793-5p, hsa-miR-6794-5p, hsa-miR-6796-5p, hsa-miR-6798-5p, hsa-miR-6803-5p, hsa-miR-6804-5p, hsa-miR-6806-3p, hsa-miR-6807-5p, hsa-miR-6809-3p, hsa-miR-6809-5p, hsa-miR-6810-5p, hsa-miR-6812-5p, hsa-miR-6813-5p, hsa-miR-6814-5p, hsa-miR-6817-3p, hsa-miR-6819-5p, hsa-miR-6820-5p, hsa-miR-6825-5p, hsa-miR-6826-5p, hsa-miR-6827-5p, hsa-miR-6831-5p, hsa-miR-6832-3p, hsa-miR-6833-3p, hsa-miR-6834-5p,
hsa-miR-6835-3p, hsa-miR-6835-5p, hsa-miR-6837-5p, hsa-miR-6838-5p, hsa-miR-6840-3p, hsa-miR-6842-5p, hsa-miR-6846-3p, hsa-miR-6846-5p, hsa-miR-6848-5p, hsa-miR-6849-5p, hsa-miR-6850-3p, hsa-miR-6851-5p, hsa-miR-6852-3p, hsa-miR-6852-5p, hsa-miR-6853-3p, hsa-miR-6854-5p, hsa-miR-6855-3p, hsa-miR-6857-3p, hsa-miR-6857-5p, hsa-miR-6858-5p, hsa-miR-6859-3p, hsa-miR-6864-3p, hsa-miR-6865-3p, hsa-miR-6868-5p, hsa-miR-6870-5p,
hsa-miR-6871-5p, hsa-miR-6873-3p, hsa-miR-6873-5p, hsa-miR-6875-3p, hsa-miR-6878-3p, hsa-miR-6878-5p, hsa-miR-6879-5p, hsa-miR-6881-3p, hsa-miR-6885-3p, hsa-miR-6886-5p, hsa-miR-6889-5p, hsa-miR-6890-3p, hsa-miR-6892-3p, hsa-miR-6895-5p, hsa-miR-7-5p, hsa-miR-708-5p, hsa-miR-7106-5p, hsa-miR-7107-3p, hsa-miR-7109-5p, hsa-miR-7110-3p, hsa-miR-7110-5p, hsa-miR-7111-3p, hsa-miR-7111-5p, hsa-miR-7114-3p, hsa-miR-7151-3p,
hsa-miR-7157-5p, hsa-miR-7159-5p, hsa-miR-744-3p, hsa-miR-744-5p, hsa-miR-7515, hsa-miR-759, hsa-miR-760, hsa-miR-761, hsa-miR-766-5p, hsa-miR-7704, hsa-miR-7843-5p, hsa-miR-7973, hsa-miR-7974, hsa-miR-7977, hsa-miR-8055, hsa-miR-8063, hsa-miR-8068, hsa-miR-8069, hsa-miR-8073, hsa-miR-8085, hsa-miR-8485, hsa-miR-875-3p, hsa-miR-877-3p, hsa-miR-885-3p, hsa-miR-9-3p,
hsa-miR-920, hsa-miR-92a-1-5p, hsa-miR-92a-2-5p, hsa-miR-92a-3p, hsa-miR-92b-3p, hsa-miR-92b-5p, hsa-miR-93-3p, hsa-miR-93-5p, hsa-miR-934, hsa-miR-939-3p, hsa-miR-939-5p, hsa-miR-940, hsa-miR-942-3p, hsa-miR-9500, hsa-miR-96-5p, hsa-miR-98-5p

microRNA set: histone methyltransferase complex (GO:0035097)
